Organism: Homo sapiens
Source: DisGeNET, all sources
Class: Disease or Syndrome

Score 0.1 to 0.3 (15):
- ALOX5 (arachidonate 5-lipoxygenase)
- ANXA1 (annexin A1)
- BDKRB1 (bradykinin receptor B1)
- BDKRB2 (bradykinin receptor B2)
- ELANE (elastase, neutrophil expressed)
- ESR1 (estrogen receptor 1)
- CXCL2 (C-X-C motif chemokine ligand 2)
- IL1B (interleukin 1 beta)
- IL17A (interleukin 17A)
- NOS2 (nitric oxide synthase 2)
- PTAFR (platelet activating factor receptor)
- PTGS2 (prostaglandin-endoperoxide synthase 2)
- CCL11 (C-C motif chemokine ligand 11)
- TNF (tumor necrosis factor)
- PLA2G6 (phospholipase A2 group VI)

Disease: Other specified forms of pleural effusion, except tuberculous
UMLS: C0029799
